# AP2B1

Organism: Homo sapiens
Source: miEAA, NPInter mature

microRNAs (86):
- hsa-miR-106b-3p
- hsa-miR-1179
- hsa-miR-1202
- hsa-miR-1237-3p
- hsa-miR-1252-5p
- hsa-miR-1262
- hsa-miR-1299
- hsa-miR-1301-3p
- hsa-miR-1322
- hsa-miR-134-5p
- hsa-miR-140-3p
- hsa-miR-143-3p
- hsa-miR-15b-5p
- hsa-miR-16-1-3p
- hsa-miR-181a-2-3p
- hsa-miR-182-3p
- hsa-miR-183-3p
- hsa-miR-187-3p
- hsa-miR-188-3p
- hsa-miR-195-3p
- hsa-miR-196a-3p
- hsa-miR-1976
- hsa-miR-199a-5p
- hsa-miR-199b-5p
- hsa-miR-204-3p
- hsa-miR-20a-3p
- hsa-miR-211-3p
- hsa-miR-2276-3p
- hsa-miR-2278
- hsa-miR-27b-3p
- hsa-miR-2909
- hsa-miR-31-5p
- hsa-miR-3118
- hsa-miR-3121-3p
- hsa-miR-3125
- hsa-miR-3126-3p
- hsa-miR-3129-5p
- hsa-miR-3149
- hsa-miR-3154
- hsa-miR-3180-3p
- hsa-miR-323a-3p
- hsa-miR-330-3p
- hsa-miR-335-3p
- hsa-miR-340-5p
- hsa-miR-374a-3p
- hsa-miR-374b-3p
- hsa-miR-377-3p
- hsa-miR-409-5p
- hsa-miR-424-5p
- hsa-miR-4271
- hsa-miR-4288
- hsa-miR-4302
- hsa-miR-4312
- hsa-miR-450a-1-3p
- hsa-miR-4770
- hsa-miR-494-3p
- hsa-miR-497-3p
- hsa-miR-509-3-5p
- hsa-miR-509-3p
- hsa-miR-510-5p
- hsa-miR-513c-5p
- hsa-miR-514b-3p
- hsa-miR-520a-3p
- hsa-miR-520d-3p
- hsa-miR-524-3p
- hsa-miR-525-3p
- hsa-miR-532-3p
- hsa-miR-543
- hsa-miR-544a
- hsa-miR-548s
- hsa-miR-572
- hsa-miR-589-3p
- hsa-miR-603
- hsa-miR-6088
- hsa-miR-615-3p
- hsa-miR-625-3p
- hsa-miR-632
- hsa-miR-640
- hsa-miR-643
- hsa-miR-6866-3p
- hsa-miR-711
- hsa-miR-744-3p
- hsa-miR-874-3p
- hsa-miR-877-3p
- hsa-miR-92a-1-5p
- hsa-miR-92b-3p
